# peptide-methionine (R)-S-oxide reductase activity

Organism: Saccharomyces cerevisiae S288C
Source: Gene Ontology annotations
Aspect: molecular function
Evidence codes: IBA biological aspect of ancestor; IDA direct assay; IEA electronic annotation; IMP mutant phenotype

Catalysis of the reaction: L-methionyl-[protein] + [thioredoxin]-disulfide + H2O = L-methionyl-(R)-S-oxide-[protein] + [thioredoxin]-dithiol.

Genes annotated directly (1):
- MXR2 (peptide-methionine (R)-S-oxide reductase): enables, IDA PMID:15141092; IMP PMID:15141092; IEA; IBA

Identifier: GO:0033743
Synonyms: protein-methionine-R-oxide reductase activity
Parent terms: is a oxidoreductase activity, acting on a sulfur group of donors, disulfide as acceptor; is a catalytic activity, acting on a protein
